MP:0006032 abnormal ureteric bud morphology
Mus musculus, Enrichr library MGI Mammalian Phenotype 2017

Set type: genes associated with a phenotype

Genes (15):
Amer1, Cdh4, Dlg1, Fras1, Gdnf, Gfra1, Gpc3, Hs2st1, Lrp4, Notch2, Prickle1, Ret, Slit2, Spry1, Wnt9b
